Organism: Homo sapiens
Source: Enrichr library Jensen COMPARTMENTS
Set type: proteins located in a subcellular compartment
Resource: http://compartments.jensenlab.org/

Genes (32):
ERCC1, ERCC2, ERCC3, ERCC4, GTF2A1, GTF2A2, GTF2B, GTF2E1, GTF2E2, GTF2F1, GTF2H2, GTF2H3, GTF2H4, GTF2H5, TAF1, TAF10, TAF11, TAF12, TAF13, TAF1L, TAF2, TAF3, TAF4, TAF4B, TAF5,
TAF6, TAF7, TAF8, TAF9, TAF9B, TBP, TCEA1

Gene list: GO:0005669
